Organism: Homo sapiens
Source: Enrichr library Rummagene signatures
Set type: gene sets mined from supplementary tables of open-access papers
Resource: https://rummagene.com/

Labelled down (40):
SLC6A3 SMIM30 SNF8 SP2 SPIDR SPRED1 ST3GAL1 STAG1 STK17B STRN4 STX12 SUN1 SUPT6H TAC1 TANK TARS1 TLR6 TMEM116 TMEM119 TMEM63A TNFRSF9 TNIP2 TNNT2 TOX4 TPM3
TRA2B TRAPPC13 TRAPPC4 TRPS1 TSR1 TTC1 VAPA VSTM2A YARS1 ZBTB7B ZFAND3 ZNF292 ZNF639 ZNF654 ZNRF1

Set: PMC8863667-Table 1.docx-0-GSE23308 WT VS MINERALCORTICOID REC KO MACROPHAGE CORTICOSTERONE TREATED DN 4
Study: PMC8863667, GSE23308
